Gene list: gjb1
Species: Homo sapiens
Database: Harmonizome dataset GeneRIF Biological Term Annotations
Description: gap junction protein, beta 1, 32kDa. This gene encodes a member of the gap junction protein family. The gap junction proteins are membrane-spanning proteins that assemble to form gap junction channels that facilitate the transfer of ions and small molecules between cells. According to sequence similarities at the nucleotide and amino acid levels, the gap junction proteins are divided into two categories, alpha and beta. Mutations in this gene cause X-linked Charcot-Marie-Tooth disease, an inherited peripheral neuropathy. Alternatively spliced transcript variants encoding the same protein have been found for this gene. [provided by RefSeq, Oct 2008] (NCBI Entrez Gene Database, 2705)
Set type: biological term
Association: gene-biological term associations from literature-supported statements describing functions of genes
Measurement: association by literature curation

Genes (3):
PMP22, MPZ, GJB1
